GO term: COPI vesicle coat
Species: Sus scrofa
Database: Gene Ontology annotations
Description: One of two multimeric complexes that forms a membrane vesicle coat. The mammalian COPI subunits are called alpha-, beta-, beta'-, gamma-, delta-, epsilon- and zeta-COP. Vesicles with COPI coats are found associated with Golgi membranes at steady state.
Identifier: GO:0030126
Synonyms: coatomer
Parent terms: is a vesicle coat; part of Golgi apparatus; part of COPI-coated vesicle membrane
Aspect: cellular component
Evidence codes: IBA biological aspect of ancestor; IEA electronic annotation

Genes annotated directly (7):
- DIPK2A (divergent protein kinase domain 2A): part of, IBA; IEA
- COPZ1 (COPI coat complex subunit zeta 1): part of, IEA
- COPB2 (COPI coat complex subunit beta 2): part of, IBA; IEA
- COPE (coat protein complex I subunit epsilon): part of, IBA
- TMED3 (transmembrane p24 trafficking protein 3): part of, IBA
- DAW1 (dynein assembly factor with WD repeats 1): part of, IBA
- SCYL1 (SCY1 like pseudokinase 1): part of, IEA

Genes annotated directly: part of, IEA; IBA (6):
- COPG2 (COPI coat complex subunit gamma 2)
- ARCN1 (archain 1)
- COPB1 (COPI coat complex subunit beta 1)
- COPA (COPI coat complex subunit alpha)
- COPZ2 (COPI coat complex subunit zeta 2)
- COPG1 (COPI coat complex subunit gamma 1)
